LINC02339
Homo sapiens, Enrichr library lncHUB lncRNA Co-Expression

Set type: genes whose expression correlates most with the named gene across public RNA-seq samples
Resource: https://amp.pharm.mssm.edu/lnchub/

Genes (100):
- ADAM22 (ADAM metallopeptidase domain 22)
- ADGRB3 (adhesion G protein-coupled receptor B3)
- AMER2 (APC membrane recruitment protein 2)
- APC2 (APC regulator of Wnt signaling pathway 2)
- ASIC1 (acid sensing ion channel subunit 1)
- ASIC4 (acid sensing ion channel subunit family member 4)
- ATAT1 (alpha tubulin acetyltransferase 1)
- ATCAY (ATCAY kinesin light chain interacting caytaxin)
- ATP6V1G2 (ATPase H+ transporting V1 subunit G2)
- BAALC (BAALC binder of MAP3K1 and KLF4)
- BCAN (brevican)
- CA10 (carbonic anhydrase 10 (inactive))
- CACNG2 (calcium voltage-gated channel auxiliary subunit gamma 2)
- CADM2 (cell adhesion molecule 2)
- CDH10 (cadherin 10)
- CMTM5 (CKLF like MARVEL transmembrane domain containing 5)
- CSPG5 (chondroitin sulfate proteoglycan 5)
- DNER (delta/notch like EGF repeat containing)
- DRP2 (dystrophin related protein 2)
- DSCAM (DS cell adhesion molecule)
- DSCAML1 (DS cell adhesion molecule like 1)
- ELFN2 (extracellular leucine rich repeat and fibronectin type III domain containing 2)
- EPN2 (epsin 2)
- FGFBP3 (fibroblast growth factor binding protein 3)
- FXYD6 (FXYD domain containing ion transport regulator 6)
- GALNT13 (polypeptide N-acetylgalactosaminyltransferase 13)
- GAREM2 (GRB2 associated regulator of MAPK1 subtype 2)
- GDAP1L1 (ganglioside induced differentiation associated protein 1 like 1)
- GPM6A (glycoprotein M6A)
- GPR45 (G protein-coupled receptor 45)
- GRIA3 (glutamate ionotropic receptor AMPA type subunit 3)
- GRIA4 (glutamate ionotropic receptor AMPA type subunit 4)
- GRID2 (glutamate ionotropic receptor delta type subunit 2)
- GRIK2 (glutamate ionotropic receptor kainate type subunit 2)
- HIP1R (huntingtin interacting protein 1 related)
- KCNJ10 (potassium inwardly rectifying channel subfamily J member 10)
- LHFPL3 (LHFPL tetraspan subfamily member 3)
- LHFPL4 (LHFPL tetraspan subfamily member 4)
- LRRC4C (leucine rich repeat containing 4C)
- LRRTM2 (leucine rich repeat transmembrane neuronal 2)
- LRRTM3 (leucine rich repeat transmembrane neuronal 3)
- MAP2 (microtubule associated protein 2)
- MEGF11 (multiple EGF like domains 11)
- MMD2 (monocyte to macrophage differentiation associated 2)
- MTCL3 (MTCL family member 3)
- MTSS2 (MTSS I-BAR domain containing 2)
- MYT1 (myelin transcription factor 1)
- NLGN2 (neuroligin 2)
- NLGN3 (neuroligin 3)
- NRSN1 (neurensin 1)
- NRXN1 (neurexin 1)
- NRXN2 (neurexin 2)
- OLIG2 (oligodendrocyte transcription factor 2)
- PCDHGA1 (protocadherin gamma subfamily A, 1)
- PCDHGA10 (protocadherin gamma subfamily A, 10)
- PCDHGA12 (protocadherin gamma subfamily A, 12)
- PCDHGA2 (protocadherin gamma subfamily A, 2)
- PCDHGA3 (protocadherin gamma subfamily A, 3)
- PCDHGA4 (protocadherin gamma subfamily A, 4)
- PCDHGA5 (protocadherin gamma subfamily A, 5)
- PCDHGA6 (protocadherin gamma subfamily A, 6)
- PCDHGA8 (protocadherin gamma subfamily A, 8)
- PCDHGA9 (protocadherin gamma subfamily A, 9)
- PCDHGB1 (protocadherin gamma subfamily B, 1)
- PCDHGB4 (protocadherin gamma subfamily B, 4)
- PCDHGB5 (protocadherin gamma subfamily B, 5)
- PCDHGB6 (protocadherin gamma subfamily B, 6)
- PCDHGB7 (protocadherin gamma subfamily B, 7)
- PCDHGC3 (protocadherin gamma subfamily C, 3)
- PCDHGC4 (protocadherin gamma subfamily C, 4)
- PCDHGC5 (protocadherin gamma subfamily C, 5)
- PDZD4 (PDZ domain containing 4)
- PHYHIPL (phytanoyl-CoA 2-hydroxylase interacting protein like)
- PID1 (phosphotyrosine interaction domain containing 1)
- PLPPR1 (phospholipid phosphatase related 1)
- RASSF2 (Ras association domain family member 2)
- RND2 (Rho family GTPase 2)
- RNF112 (ring finger protein 112)
- RTP5 (receptor transporter protein 5 (putative))
- SCD5 (stearoyl-CoA desaturase 5)
- SERP2 (stress associated endoplasmic reticulum protein family member 2)
- SEZ6L (seizure related 6 homolog like)
- SHC3 (SHC adaptor protein 3)
- SHISA7 (shisa family member 7)
- SLAIN1 (SLAIN family member 1)
- SLC35F1 (solute carrier family 35 member F1)
- SLIT1 (slit guidance ligand 1)
- SMIM18 (small integral membrane protein 18)
- SMIM45 (small integral membrane protein 45)
- SNTG1 (syntrophin gamma 1)
- SOX8 (SRY-box transcription factor 8)
- TMEM132B (transmembrane protein 132B)
- TMEM151B (transmembrane protein 151B)
- TNK2 (tyrosine kinase non receptor 2)
- TNR (tenascin R)
- TRIM67 (tripartite motif containing 67)
- UNC79 (unc-79 subunit of NALCN channel complex)
- VWC2L (von Willebrand factor C domain containing 2 like)
- ZCCHC24 (zinc finger CCHC-type containing 24)
- ZDHHC22 (zDHHC palmitoyltransferase 22)
